CEACAM19 (Homo sapiens): relations recorded in curated interaction databases

CEACAM19 interacts with TRIM25 (BioGRID) [PMID 29117863].